# jaw row breeding tubercle

Organism: Danio rerio
Source: Alliance of Genome Resources curated wild-type expression
Aspect: zebrafish anatomy

Surface structures composed of breeding tubercles arranged in a double row in the medial region on each side of the lower jaw.

Genes expressed here (4):
- krt97 (keratin 97): (Adult, RNA in situ) PMID:24415949
- cki (type I cytokeratin): (Adult, RNA in situ) PMID:24415949
- krt5 (keratin 5): (Adult, RNA in situ) PMID:24415949
- krt93 (keratin 93): (Adult, RNA in situ) PMID:24415949

Identifier: ZFA:0005798
Parent terms: is a breeding tubercle
